Transcription factor: CHCHD3 (coiled-coil-helix-coiled-coil-helix domain containing 3)
Species: Homo sapiens
Database: ChEA3 tissue library, breast
Content: genes co-expressed with the factor in samples of this tissue

Co-expressed genes (300):
MAIP1, SAE1, SF3B6, NIF3L1, CENPN, VBP1, PRC1, NCAPG2, ATP5PB, PLK4, CCT5, PRIM1, CCT7, DBF4, CCT4, MCM6, NCAPH, CENPO, PHF5A, RAD54B, MASTL, RAN, MCMBP, NUP205, H2AZ1,
PSMC2, MRPL19, SKA3, LMNB1, SNRNP40, PDSS1, CSTF2, ATF1, PSMD14, CPSF3, CENPH, HAT1, DEPDC1B, COA4, TIMCC, NUDCD1, CHCHD4, PSMB5, COQ2, C1QBP, KNSTRN, CCNB2, IMMT, TTK, MMADHC,
RFC3, CACYBP, ENOPH1, CENPA, BUD31, HSPA14, MAD2L1, SLC25A15, GLRX2, KARS1, CDC45, CDKN3, CCNA2, MCM7, XRCC6, ASNSD1, HSPD1, BUB1, RPE, SLC25A5, MCM2, PPIH, UBE2T, CDK5, AFG3L2,
ASF1B, LRR1, RPL26L1, CKS1B, DHX9, NHP2, SNRPC, AURKA, HASPIN, RPS10, MSH2, FMC1-LUC7L2, UBA2, PSMC3, WDHD1, ALYREF, KIF20A, CKS2, VRK1, CCNB1, PSMD10, MRPL35, UNG, PCNA, MRPL9,
XRCC5, CDK2, ERH, VDAC1, RRP36, CDC25C, DTD1, RUMY2, HSPA9, DCLRE1B, KIF23, BNIP1, PUS7, RCC1, ARPC1A, HNRNPAB, THAP10, HNRNPC, ORC5, ZNF511, SDHB, PSMA5, OLA1, SNRPE, PRELID3B,
POP7, STIP1, EEF1B2, PPAT, EIF2S1, PSRC1, CDK4, PSMG1, DCAF13, CDC23, HPRT1, STARD7, FANCI, PRIM2, THOC7, POLE3, ATP5F1C, SLBP, BOD1, MCM3, PRMT5, ARHGAP11A, AHSA1, UTP14A, USP39,
RACGAP1, DLGAP5, AIMP2, HMGB2, PPM1G, NUP54, GINS1, PSMB7, BTF3L4P2, SSB, SUMO1, NANP, NRAS, PSMA4, DNAJC9, LSM2, SUMO3, RFC2, UBE2E1, DPM1, ERCC6L, POLR3F, EIPR1, GON7, TOPBP1,
KIF4A, RFWD3, UBE2C, BLM, E2F8, TPX2, SET, CCT3, BORA, LYSET, TUBA1C, THOC3, AP1S1, PSMG2, SUV39H2, HMGN2, RINT1, FEN1, SUPT16H, GLO1, NPM1, CSE1L, CDCA5, MSL3B, CYB5B,
PDCD2L, PDCL3, SKA2, GDI2, MNAT1, ORC3, GMNN, CEP55, RPL30, SNRPD2, PPIL1, COX10, MCTS1, RRM2, MSH6, CHAC2, RRM1, TIMM23, SSBP1, DLD, POLE2, EIF4A1, ETF1, CDC25A, GRSF1,
ZBTB2, NUDT21, NCBP1, RUMY4, MRPL15, NPM3, RAD54L, GHITM, SEPHS1, RP11-73M18.2, RPA2, PSMD12, TIMM8A, RARS1, RPS7, CDC26, RPP40, HNRNPR, FKBPL, UBQLN1, PBK, PSMB6, TSN, CDC7, FUCA2,
ATG3, MRPL50, TMPO, SLC25A13, LRPPRC, XRN2, OIP5, CENPI, KIF2C, MIS18A, TDP1, NDUFAB1, TUBA1B, C5orf34, TSEN15, PARS2, RANBP1, SRSF1, NOP16, MRM3, HMGB3, XRCC4, RAD23B, PSMB4, RUVBL1,
STIL, RP11-423H2.1, RPS18, CENPQ, BCAS2, PAICS, COPS4, GNPNAT1, PSMA3, COX7A2L, NUP35, TTC27, SLC25A32, ZNF887P, MTIF2, CDC123, POLA1, PARPBP, NOL10, POLR3C, ESD, CDCA8, TPRKB, CDCA2, CIP2A
